positive regulation of phosphorylation
Homo sapiens, Gene Ontology annotations

Any process that activates or increases the frequency, rate or extent of addition of phosphate groups to a molecule.

Identifier: GO:0042327
Synonyms: up regulation of phosphorylation; up-regulation of phosphorylation; upregulation of phosphorylation
Parent terms: is a regulation of phosphorylation; is a positive regulation of phosphate metabolic process
Regulates: positively regulates phosphorylation
Child terms with annotated genes: positive regulation of protein phosphorylation (219); positive regulation of kinase activity (127)
Aspect: biological process
Evidence codes: IDA direct assay; IEA electronic annotation; IMP mutant phenotype; ISS sequence or structural similarity

Genes annotated directly (13):
- MIF (macrophage migration inhibitory factor): involved in, IDA PMID:12782713
- SDCBP (syndecan binding protein): involved in, IDA PMID:18256285
- FZD7 (frizzled class receptor 7): involved in, IDA PMID:18256285
- EREG (epiregulin): involved in, IDA PMID:10681561; IDA PMID:9419975
- EGFR (epidermal growth factor receptor): involved in, IDA PMID:15082764
- GLMN (glomulin): involved in, IDA PMID:11571281
- THBS1 (thrombospondin 1): involved in, IMP PMID:17413041
- ANG (angiogenin): involved in, IDA PMID:17125737
- DSCAM (DS cell adhesion molecule): involved in, IDA PMID:19196994
- GRB10 (growth factor receptor bound protein 10): involved in, ISS
- EGF (epidermal growth factor): involved in, IDA PMID:15611079
- KCTD20 (potassium channel tetramerization domain containing 20): involved in, ISS; IEA
- DHX34 (DExH-box helicase 34): involved in, IMP PMID:26841701

Genes annotated directly: involved in, IEA (5):
- AREG (amphiregulin)
- LYN (LYN proto-oncogene, Src family tyrosine kinase)
- NRP1 (neuropilin 1)
- RIPK1 (receptor interacting serine/threonine kinase 1)
- WEE2 (WEE2 oocyte meiosis inhibiting kinase)

Further genes annotated to more specific terms (222):
ABI1 ACVR2A ADCY8 ADCYAP1 AGAP2 AKT1 AKTIP ALS2 ANGPT1 ANGPT4 ARAF ARL2BP ARRB1 ATG14 BANK1 BMP2 BMP4 BRAF BRAT1 C3 CACUL1 CALCA CARD10 CARD14 CASS4
CCDC88A CCNY CD80 CDKN1A CHRNA7 CIB1 CIMAP3 CLIP3 CNOT9 CNTF COPS8 CREBL2 CRIPTO CSF1R CSPG4 CTF1 DDR2 DDRGK1 DIPK2A DOK7 DSTYK DYNAP ECT2 EEF1A2 ELANE
ERBB2 ERBB4 ERCC6 ETAA1 EZH2 FAM20A FAXDC2 FBH1 FGF1 FGF10 FGF18 FGF19 FGF2 FGF7 FGFR1 FGFR3 FLT1 FLT3 FLT4 GAS6 GPER1 HDAC3 HES1 HMGA2 IFNG
IFNL1 IGF1 IL10 IL10RA IL10RB IL11 IL12A IL13 IL13RA1 IL15 IL18 IL20 IL21 IL2RG IL31RA IL34 IL4 IL4R IL6 IP6K2 IRGM ITGB1BP1 ITLN1 JAK2 JTB
KDR KIF14 KIT LACRT LAT LCP2 LEP LIF LILRA5 LIMCH1 LMO4 LTA LTB LTBR MAD2L2 MAP2K1 MAP2K2 MAP2K3 MAP3K4 MAP3K7 MAPK1 MMD MMD2 MMP9 MRNIP
MST1R MT-RNR1 MT3 MTOR MUSK MYDGF NEDD9 NEK10 NIBAN1 NPTN NRG1 ODAM OSM PARP14 PARP9 PDCD10 PDGFB PDGFRB PELI2 PIBF1 PIK3CA PIK3CG PIK3R5 PIK3R6 PILRB
PIN1 PLAUR PPIA PRKAR1A PRKAR1B PRKAR2A PRKAR2B PRLR PROM2 PSMD10 PTK2B PTPRC RAC1 RACK1 RAF1 RALBP1 RAP1A RAPGEF2 RARRES2 RASGRP1 RASSF2 RHOA RIPK3 RSPO1 S100A12
SASH1 SEMA4D SESN2 SIRT1 SNX9 SPRY2 SRCIN1 STK11 STK4 STOX1 STRADA STRADB SYAP1 TAB2 TAOK3 TBX1 TENM1 THPO TIGAR TLR3 TLR6 TNFRSF10A TNFRSF10B TNFRSF18 TNFRSF1A
TNFRSF1B TNFSF15 TNFSF18 TNK2 TOM1L1 TPD52L1 TPX2 TRAF2 TRAF4 TRIM6 UBE2K UNC119 VEGFA VEGFB WDFY2 WNK3 WNT5A XBP1 ZFP91 ZNF16 ZNF268 ZNF622
